Organism: Mus musculus
Source: miEAA, GO Annotations indirect mature

microRNAs (1):
- mmu-miR-421-5p

microRNA set: negative regulation of intrinsic apoptotic signaling pathway in response to hydrogen peroxide (GO:1903751)
